Relations of Homo sapiens TEK in MSigDB transcription factor motif sets, through Pathway Commons

TEK has its expression controlled by AR; ELF1 [PMID 10347092, 11157678, 12117724]; ESRRA; FOXF2; FOXO1; FOXO4; GATA1; IRF8; NF1; PAX8; SOX9.